Oropouche virus full_polyprotein 1..1420 (gene: M)
Homo sapiens, Enrichr library Virus-Host PPI P-HIPSTer 2020

Set type: human proteins that interact, or are predicted to interact, with a virus or viral protein
Resource: http://phipster.org/

Genes (20):
ATM, B2M, BRCA1, CSNK2A1, ESR1, FN1, GRB2, GSK3B, LILRB1, RBL1, SRC, STAT1, STAT3, TRIB3, YWHAB, YWHAE, YWHAG, YWHAH, YWHAQ, YWHAZ
